De novo fatty acid biosynthesis
Homo sapiens, EHMN, ConsensusPathDB

Genes (43):
- ACOT1 (acyl-CoA thioesterase 1)
- ACOT2 (acyl-CoA thioesterase 2)
- ACOT4 (acyl-CoA thioesterase 4)
- ACOT6 (acyl-CoA thioesterase 6)
- ACOT7 (acyl-CoA thioesterase 7)
- ACOT8 (acyl-CoA thioesterase 8)
- ANAPC11 (anaphase promoting complex subunit 11)
- BAAT (bile acid-CoA:amino acid N-acyltransferase)
- CINP (cyclin dependent kinase 2 interacting protein)
- CTSA (cathepsin A)
- DBI (diazepam binding inhibitor, acyl-CoA binding protein)
- ELOVL1 (ELOVL fatty acid elongase 1)
- HIRIP3 (HIRA interacting protein 3)
- LOXL2 (lysyl oxidase like 2)
- NUP107 (nucleoporin 107)
- NUP133 (nucleoporin 133)
- NUP153 (nucleoporin 153)
- NUP155 (nucleoporin 155)
- NUP160 (nucleoporin 160)
- NUP188 (nucleoporin 188)
- NUP205 (nucleoporin 205)
- NUP210 (nucleoporin 210)
- NUP210L (nucleoporin 210 like)
- NUP214 (nucleoporin 214)
- NUP35 (nucleoporin 35)
- NUP37 (nucleoporin 37)
- NUP42 (nucleoporin 42)
- NUP43 (nucleoporin 43)
- NUP50 (nucleoporin 50)
- NUP54 (nucleoporin 54)
- NUP58 (nucleoporin 58)
- NUP62 (nucleoporin 62)
- NUP62CL (nucleoporin 62 C-terminal like)
- NUP85 (nucleoporin 85)
- NUP88 (nucleoporin 88)
- NUP93 (nucleoporin 93)
- NUP98 (nucleoporin 98 and 96 precursor)
- RANBP2 (RAN binding protein 2)
- RPL14 (ribosomal protein L14)
- SCD (stearoyl-CoA desaturase)
- SLC27A1 (solute carrier family 27 member 1)
- SLC27A3 (solute carrier family 27 member 3)
- SLC27A4 (solute carrier family 27 member 4)
